Gene set: centrosome (GO:0005813)
Species: Caenorhabditis elegans
Database: WormEnrichr library Coexpression Predicted GO Cellular Component 2018
Set type: genes predicted for the term from their co-expression with genes already linked to it

Genes (40):
mex-5, tbp-1, pos-1, wdr-5.3, lin-54, ulp-2, fsn-1, act-2, gld-3, mre-11, nasp-2, mig-5, meg-1, mex-6, pig-1, cdc-25.1, plk-1, mes-4, scc-1, deps-1, rcor-1, wee-1.3, lex-1, puf-5, lag-1,
meg-2, cyk-4, mex-1, isw-1, cpb-3, hsr-9, ani-1, dscc-1, glp-1, sumv-1, wago-1, icp-1, sup-17, orc-1, spn-4
